# hsa-miR-4466

Organism: Homo sapiens
Source: Enrichr library TargetScan microRNA 2017
Set type: predicted targets of a microRNA
Resource: http://www.targetscan.org/

Genes (843):
AACS, AAK1, AARS2, ABCB11, ABHD15, ABL1, ABTB2, ACAP2, ACO1, ACOX3, ACTN4, ADAM30, ADGRB1, ADGRF2P, ADGRL1, AGAP1, AGAP2, AGER, AGMAT, AJAP1, AJUBA, AKAP5, AKNA, ALDH3B1, ALDH3B2,
ALG1, ALG12, ALG9, ANAPC2, ANGPT2, ANKRD33B, ANKRD45, ANKS1B, AP3D1, AP3S2, AP5Z1, APBA2, APOH, APOL6, APOLD1, APOOL, AQP8, ARC, ARFGAP2, ARGFX, ARHGAP10, ARHGAP6, ARK2C, ARPIN-AP3S2, ARSA,
ASCL2, ATAD3C, ATG7, ATP11A, ATP1B4, ATP2B4, ATP6V0E1, ATP8A2, AZU1, B3GNT7, BAG1, BAHCC1, BAIAP2, BBS1, BCL11B, BCL9L, BEGAIN, BGN, BHLHE41, BLOC1S6, BMP1, BNIP5, BORCS8, BPNT1, BRD4,
BRF1, BRSK2, C11orf21, C14orf119, C17orf107, C19orf12, C1orf198, C1QL4, C1QTNF3, C1QTNF8, C2CD2, C5AR1, C5orf63, C8orf44-SGK3, CA6, CABLES2, CABP4, CACNG2, CACNG7, CADPS, CALN1, CAMK2B, CARINH, CASK, CASKIN1,
CBX2, CBX5, CC2D1B, CCDC106, CCDC140, CCN4, CD151, CD247, CD300LG, CDAN1, CDC34, CDCA5, CDK19, CDKN2A, CDT1, CEACAM16, CEACAM5, CELSR1, CEP104, CERS1, CES3, CFAP410, CHERP, CHMP1A, CHMP6,
CHRNB2, CHST12, CHST15, CHST6, CIB2, CISD2, CLBA1, CLCN5, CLDN16, CLDN3, CLEC17A, CLLU1, CLN8, CLSPN, CLYBL, CNIH2, CNKSR3, CNNM2, CNTFR, CNTLN, COA8, COMMD9, CORO7, COX19, CPLX2,
CPTP, CRAMP1, CREBRF, CRK, CRTC3, CRYAA, CSF2RA, CSMD2, CSNK1G1, CST1, CTNS, CTXN1, CUX1, CYB561D1, CYP20A1, CYP4A11, CYP51A1, CYP8B1, CYTH1, DBF4B, DCAF10, DCANP1, DCP1A, DCST1, DCSTAMP,
DDA1, DDX23, DENND4C, DENND6A, DENR, DEPDC5, DGAT1, DGKD, DHRS12, DIDO1, DIS3L, DISC1, DLG4, DLL3, DNAJC3, DPP9, DRC1, DRC3, DRC4, DRC8, DRD2, DSG2, DSTYK, DUSP8, DVL3,
DYNLRB1, EEF1A2, EFHD2, EFNB2, EGR3, EHD1, EIF2AK1, ELMO1, ELMOD3, ELOC, EMILIN1, ENDOV, ENOSF1, ENTPD1, EP400, EPB41L2, EPG5, ERCC4, ERF, ESPN, ESYT2, EVI5, EXOC3, EZH1, F2R,
FAAP20, FADD, FAIM2, FAM124A, FAM218A, FAM222A, FARP1, FBXL16, FBXL18, FBXL20, FBXO27, FBXO31, FBXW5, FCGR2B, FHDC1, FHIP2B, FLG2, FLT1, FLT4, FLYWCH1, FNBP1, FOXF1, FOXK1, FOXL1, FOXN4,
FRMD1, FRS2, FUT6, G6PC1, G6PC3, GALNT2, GAMT, GAPDH, GAS7, GATA2, GATAD2A, GATC, GBX2, GGA2, GGCX, GGT6, GHR, GIPC3, GIT2, GJD3, GLIS3, GLTP, GMEB1, GNAI3, GNAO1,
GNE, GNG13, GNG7, GNS, GOSR2, GOT2, GPAT4, GPR12, GPR55, GPSM1, GRIN2D, GRK3, GSR, GTPBP1, GTPBP6, H2AX, H6PD, HARS1, HAUS5, HDAC2, HEG1, HIC1, HIP1, HMGA1, HOOK3,
HOXB9, HOXD4, HSPB6, ICAM3, ICAM4, ICE2, IDI2, IFT22, IGLON5, IGSF9B, IKZF1, ILRUN, IMPG2, INAVA, ING5, INMT, INTS2, IPO9, IRAK2, ITGB3BP, ITGB4, ITGB8, ITPK1, IYD, JADE2,
JMJD6, JOSD1, JRK, KAAG1, KANK2, KAT6B, KATNAL1, KCNC3, KCNC4, KCNH1, KCNH6, KCNJ12, KCNN3, KDM6B, KIAA1755, KIF1C, KIF21B, KLF13, KLHL14, KLHL5, KLK3, KLLN, KMT2D, KREMEN1, KSR2,
KXD1, LAMP2, LCLAT1, LCN2, LDHA, LEPR, LHFPL1, LHFPL3, LILRB1, LILRB3, LIN28A, LMLN, LMTK2, LMX1B, LNPEP, LNX2, LONRF2, LRATD1, LRATD2, LRIG2, LRRC1, LRRC14, LSG1, LSS, LTBR,
LYNX1, LYRM7, MAFB, MAFF, MAP3K3, MAP4K4, MAPK1, MAPK8IP3, MAU2, MAVS, MAX, MAZ, MBOAT7, MBP, MBTPS1, MCCC2, MCCD1, MCF2L, MCOLN3, MCTS1, MDM2, MDM4, MED29, MEF2A, MEGF8,
MELTF, METTL8, METTL9, MGAT4A, MICAL3, MICOS10, MIER2, MIGA1, MINAR1, MLH3, MMACHC, MMP16, MMP17, MNX1, MOB3A, MOB3B, MOV10, MPHOSPH8, MPPED1, MPPED2, MRM1, MRPL4, MRPS26, MS4A1, MS4A2,
MTDH, MTHFR, MTMR9, MTPAP, MTSS2, MTUS2, MXD3, MYADM, MYO10, MYO1G, MYO3A, MYO3B, MYORG, MYT1, N4BP3, NAA60, NANOS1, NANOS2, NCAPH2, NDE1, NEDD4L, NEUROG1, NFX1, NFYA, NGFR,
NHERF2, NHLH1, NKAIN1, NLRC3, NMNAT2, NNAT, NOG, NOL9, NOMO1, NOMO2, NOMO3, NPTX1, NRBP2, NRGN, NRIP3, NSG2, NT5DC3, NTNG2, NTSR1, NUBP2, NUMA1, NWD1, NXNL2, NYAP2, OGFOD3,
OLFML2A, OPA3, OPN1MW, OPN4, OPRL1, ORAI2, ORC4, OSBPL5, OSR2, OTUB2, OTUD4, P3H1, PACSIN2, PAFAH1B2, PAIP2B, PAK6-AS1, PANK4, PAPOLG, PARD6G, PARVA, PAX2, PCDHB9, PCYOX1, PCYT1B, PDCL,
PDE12, PDE4A, PDE4C, PDE4DIP, PDE7B, PDGFB, PDP2, PDPK1, PEAR1, PECAM1, PEX13, PEX16, PEX26, PFKFB3, PGF, PGLYRP1, PHKG2, PHLDA1, PHLDA3, PIGR, PIGX, PIP5K1B, PITPNA, PITPNM2, PITX1,
PITX2, PKD1, PLCXD1, PLEKHN1, PLIN1, PLPP5, PLVAP, PLXNB2, PM20D2, PNMA2, PNPT1, PODXL2, POLR1G, POTEM, POU2AF1, POU2F1, PPAN, PPARA, PPEF2, PPIA, PPIE, PPIL6, PPME1, PPP1R12C, PPP4C,
PRDM13, PRDM15, PRDM16, PRELP, PRKAA1, PRKAR1B, PSCA, PSORS1C2, PTCH2, PTPRB, PTPRO, PUS7, PYDC1, QKI, QPCTL, R3HCC1, R3HDM4, RAB11FIP1, RAB15, RAB27A, RAB3B, RAB3IP, RARA, RASA4, RAX,
RBBP5, RBFOX3, RBM33, RBM38, RBSN, REEP3, REPIN1, REPS2, REXO1, RFLNA, RHOBTB3, RIMKLA, RIPK4, RIPPLY3, RLIM, RMDN1, RNASE7, RNF125, RNF169, RNF213, RNF222, RNF40, RNPS1, RPH3A, RPH3AL,
RPS23, RPTOR, RPUSD1, RREB1, RTL6, RUBCN, RUNX1, RXFP3, RXRA, S100A3, SAP30BP, SAPCD2, SAR1B, SASH1, SAV1, SCAI, SCARA3, SCD5, SCG3, SCN1B, SCN3B, SCNM1, SCRT2, SDC1, SDC3,
SDCCAG8, SDF4, SEC22A, SEC61A2, SECTM1, SEMA4D, SEMA6C, SERTAD2, SF3A3, SFI1, SFN, SFTPB, SFXN1, SGK3, SH2D5, SH3BGRL2, SH3RF3, SHB, SHC3, SHE, SHISAL1, SHROOM2, SHROOM4, SIAH3, SIGLEC1,
SIGLEC8, SIPA1L2, SIRT5, SIRT7, SLC17A4, SLC22A20P, SLC22A6, SLC24A3, SLC24A4, SLC25A34, SLC29A4, SLC30A6, SLC35E1, SLC37A2, SLC39A3, SLC6A19, SLC6A8, SLC7A5, SLC8B1, SMAD5, SMG5, SMIM14, SNN, SNTB1, SNX24,
SNX8, SOCS4, SOX11, SOX12, SOX3, SPATA13, SPATA31J1, SPATC1L, SPCS2, SPOPL, SPPL2B, SPSB1, SPTB, SPTBN2, SRCIN1, SRL, SS18L1, SSR1, SSTR1, STARD10, STARD7, STAT4, STAT5B, STEAP4, STMN4,
STRBP, STRIP2, STUM, STX11, SUFU, SUN3, SUSD6, SYDE1, SYK, SYN1, SYT15, SYT7, TAF8, TARDBP, TBC1D13, TBC1D16, TBC1D2B, TBC1D9B, TBK1, TBL1X, TCTN2, TECPR2, TEDDM1, TEF, TERT,
TFCP2L1, TFDP2, TGFBI, THBD, THEM4, TIGAR, TIPRL, TKFC, TLX1, TLX3, TMC8, TMEM106B, TMEM120B, TMEM158, TMEM163, TMEM176B, TMEM184B, TMEM201, TMPRSS3, TMT1A, TNFAIP2, TNNI1, TNRC6C, TONSL, TOR1AIP2,
TOR4A, TOX4, TPM3, TPM4, TRAPPC1, TRIM14, TRIM41, TRIM56, TRIM67, TRPM4, TRPM7, TSPAN33, TSPAN4, TSPYL1, TTC14, TTC21B, TTF1, TTPAL, TTYH3, TUBB4A, TXNDC5, TYRO3, TYSND1, UBAC2, UBE2J2,
UBXN7, UGT3A1, UNK, UPF1, URM1, USP20, USP22, USP24, USP54, UVSSA, VAMP3, VAPA, VDR, VEGFD, VHL, VIPR2, VSIG8, WDFY3, WDR17, WDR37, WDR7, WSCD1, WWP2, WWTR1, XPNPEP3,
XRRA1, XTBD1, YIF1B, YPEL3, ZBTB38, ZBTB7A, ZBTB8A, ZCCHC24, ZDHHC1, ZDHHC3, ZFAND5, ZFP36L2, ZFP41, ZFTA, ZMIZ1, ZNF10, ZNF195, ZNF22-AS1, ZNF250, ZNF264, ZNF320, ZNF329, ZNF385A, ZNF490, ZNF497,
ZNF529, ZNF546, ZNF554, ZNF566, ZNF608, ZNF611, ZNF620, ZNF669, ZNF70, ZNF714, ZNF746, ZNF765, ZNF770, ZNF853, ZNF865, ZSCAN22, ZXDC, ZZEF1
